GO term: sodium ion homeostasis
Species: Xenopus laevis
Database: Gene Ontology annotations
Description: Any process involved in the maintenance of an internal steady state of sodium ions within an organism or cell.
Identifier: GO:0055078
Parent terms: is a monoatomic cation homeostasis; is a inorganic ion homeostasis
Child terms with annotated genes: intracellular sodium ion homeostasis (2)
Aspect: biological process
Evidence codes: ISS sequence or structural similarity

Genes annotated directly (3):
- scnn1a.L (sodium channel, non voltage gated 1 alpha subunit L homeolog): acts upstream of or within, ISS
- scnn1b.L (sodium channel, non voltage gated 1 beta subunit L homeolog): acts upstream of or within, ISS
- scnn1g.L (sodium channel, non voltage gated 1 gamma subunit L homeolog): acts upstream of or within, ISS

Further genes annotated to more specific terms (2):
atp1a1.L, atp1b1.S
